ZNF670 (zinc finger protein 670)
Homo sapiens, ChEA3 tissue library, lung

Content: genes co-expressed with the factor in samples of this tissue

Co-expressed genes (300):
LIN9 CCT8 FEN1 ZNF443 WDCP SRP9 MRPL35P1 DHX9 ZWINT PPP2CA YWHAQ NUTF2P2 RP11-575C1.1 RP11-359H18.2 PSMA6P4 BRI3P1 ATP5F1B KRT18P56 PSMC1P12 RP1-228P16.1 RP11-30K9.7 BCRP5 FH NPM1P41 AP000797.1
ZBTB9 NUDCD1 RP11-106D4.3 DTL PLK4 NDC1 SEPHS1 URB2 PARP1 SASS6 RRN3 PPIL1 TCP1 SMG8 TAFA3 TFAM TAF5 HNRNPF CCNE2 LRRC42 RRP1B ZNF878 ZNF833P TTK NCAPG
PRPS2 UBE2G1 GOLM2P1 RFC4 XRCC5 MIS12 RP11-710E1.1 TUBB EXO1 API5 MRPL48P1 ZW10 XRCC6 ZNF847P SNRPB MCMBP HNRNPKP5 CS TOPBP1 RP11-598P20.3 MRM2 EIF3I VBP1 THAP10 CDK1
TRIP13 NAA50 RRM1 CDC25A CCT5 CCT3 FBXO5 PRMT5 USP1 HDAC2 PPP1CC LMNB1 MTFR2 BUB1B VDAC1 CDC23 ACTL6A CDCA5 CSE1L SMC2 NPM1P13 CDC7 NUF2 UCK2 RP11-670E13.3
DPH3P1 CENPF NT5C3B SLBP OR7E2P SAE1 FIGNL1 RUMY3 TMPO DUTP7 EIF4H DARS2 MRPS35 RPL21P132 ZNF845 DSCC1 TUBA1B KHK NUP133 E2F8 SMC4 ASF1B BZW1 TUBB2B KARS1
RBM8A CTC-575C13.3 HSPD1 TCF19 KIF11 RP11-51F16.9 OBI1 CCT2 FKBP4 RHOQP1 ZNF569 TIMM17A Z69890.1 TSR1 MED27 CDK2 RUMY4 MAP6D1 CEBPZ POLDIP2 PRC1 MMADHC POLE3 RACGAP1 CCT7
FARSA MASTL RP4-620F22.3 UBR7 MCM2 MSH2 ZNF285BP CBX2 DNA2 LAP3P1 ALKBH8 GPN1 STIP1 C4orf46 NAA15 RP11-381E24.1 SMIM13 CCNJ FAM169A RMI1 NUP50 LBR NANP INTS7 CDCA4
GMPS HOXC5 GEMIN5 POGLUT2 MRGBP HOXA1 TCFL5 TARS1 SMC3 UNG NUP160 SPIN4 HNRNPCP1 RNF2 ZNF57 METAP1 PCNA KDM1A SIGMAR1 EPRS1 CKAP2 MCM4 ATP5MGP2 HMGB2 TIMM23
NSF CKAP2L DONSON SERBP1 XPO5 GNPNAT1 KRT18P5 NUP153 NONO PTGES3 ARHGAP11A KHDC1L PSMD2 PGM2 RANBP6 DEK PUF60 SF3B3 AHCY SDHB ZNF256 ZNF92 CLP1 ABCB7 HNRNPR
IMMT KPNA2 CHAF1A IFRD2 PCGF6 HDHD5 LMNB2 EFTUD2 METTL13 POLR2B CENPE THOC3 CERS6 HNRNPA1 RP11-886H22.1 MARCHF5 SSRP1 ARL6IP1 HASPIN CENPI EIF2S1 GINS1 PRIM1 DNAJC9 ZNF887P
PPM1G RAN C15orf62 RP11-481A20.10 RAD21 ATAD2 RP11-12J10.3 MCM6 PNP ZNF317 ETNK2 NIF3L1 BUB3 SPAG5 ZNF354A TADA1 DLAT ZBTB33 RP11-15B17.2 HNRNPA1P16 SLC35F2 PRELID3B FANCI CYP4F32P TTC4
PIGW SUV39H1 HOXD13 EXOSC9 EIF3D PEX11G DEPDC1 MRPL37 RWDD4 CYP4F25P DENR IMPDH2 SUPT16H PAICS CCT4 GTSE1 PRDX3 TPX2 CKAP5 C17orf58 SMIM15 HSPA8 SRRM5 ZBTB2 BLM
